Set: adult dorsal vessel
Species: Drosophila melanogaster
Database: FlyEnrichr library Anatomy GeneRIF
Set type: genes linked to the term through PubMed papers that mention both

Genes (15):
amx, Arc1, G9a, Galk, Hand, mir-1, Nedd4, Nep1, Nep2, Nep3, Nep4, org-1, SPARC, trr, tup
